GO term: tRNA-dihydrouridine16 synthase activity
Species: Gallus gallus
Database: Gene Ontology annotations
Description: Catalysis of the reaction: a 5,6-dihydrouracil16 in tRNA + NAD(P) = H+ + a uracil16 in tRNA + NAD(P)H.
Identifier: GO:0102262
Parent terms: is a tRNA dihydrouridine synthase activity
Aspect: molecular function
Evidence codes: IEA electronic annotation

Genes annotated directly (1):
- DUS1L (dihydrouridine synthase 1 like): enables, IEA
